Relations of Homo sapiens USP17L28 in curated interaction databases, through Pathway Commons

USP17L28 interacts with ADAMTS1 (IntAct) [PMID 19615732]; BTF3 (IntAct) [PMID 19615732]; LGMN (IntAct) [PMID 19615732]; NACA4P (IntAct) [PMID 19615732]; UCHL1 (BioGRID) [PMID 32120844]; USP17L2 (IntAct) [PMID 19615732]; USP17L7 (IntAct) [PMID 19615732].